microRNA set: GO0051707 response to other organism
Species: Rattus norvegicus
Database: miEAA, miRWalk GO mature

microRNAs (1):
- rno-miR-132-3p
